Organism: Homo sapiens
Source: Alliance of Genome Resources disease annotations
Evidence codes: IAGP association of genotype and phenotype

Associated genes (1):
- RAB3GAP2 (RAB3 GTPase activating non-catalytic protein subunit 2): implicated, IAGP

Disease: Martsolf syndrome 1
A syndrome characterized by intellectual deficit, congenital cataract, and hypogonadotropic hypogonadism that has material basis in homozygous or compound heterozygous mutation in RAB3GAP2 on chromosome 1q41.
Identifier: DOID:0111586
Synonyms: MARTS1
Parent terms: is a Martsolf Syndrome
